Renal hypoplasia, bilateral ORPHA:97362
Homo sapiens, Enrichr library Orphanet Augmented 2021

Set type: genes associated with a disease
Resource: http://www.orphadata.org/

Genes (102):
ABCC8, AGAP1, AIF1L, ARNT2, ASXL3, ATP9A, BMP7, BOC, C14orf132, CACHD1, CACNG4, CAP2, CNTFR, COL4A5, CPE, CSRNP3, DAB2IP, DCLK1, DDAH1, DPYSL5, EFNB3, EMILIN3, EML1, ENAH, EPB41L1,
EPHA7, ERBB4, ERC2, FARP1, FAXC, FBN3, FGFR2, FIGN, FNBP1L, FRAS1, GLI2, GPRC5B, GUCY1A2, HCN4, HMGCLL1, HS6ST3, HSPA12A, ID4, IGFBP5, IL17RD, ITSN1, KCNQ2, KIAA1549, KIF1A, LIFR,
LIMCH1, LINGO1, LONRF2, LRP1B, LYPD6, MAGI1, MAP1B, MAP2, MAPK10, MAPK4, MARK1, MEIS3, MID1, MPDZ, MSI1, NCKAP1, NEO1, NKAIN1, NOS1AP, NOVA1, OBSL1, PALM, PARD3B, PAX2, PBX1,
PCDH19, PCDHA11, PCDHA12, PCDHA3, PCLO, PDE10A, PHF21B, PPP1R9A, PRIMA1, PRKAA2, PRR36, PRTG, PTPRF, PTPRS, REEP1, RIMS4, SHANK2, SHROOM3, SPSB4, SRRM3, STOX2, TENM3, TJP1, WNK2, ZDHHC22,
ZNF423, ZNF462
